# cellular response to growth factor stimulus

Organism: Xenopus tropicalis
Source: Gene Ontology annotations
Aspect: biological process
Evidence codes: IBA biological aspect of ancestor; IEA electronic annotation

Any process that results in a change in state or activity of a cell (in terms of movement, secretion, enzyme production, gene expression, etc.) as a result of a growth factor stimulus.

Genes annotated directly: acts upstream of or within, IEA (5):
appl1, appl2, dusp22, dusp22a, pdgfrb

Genes annotated directly: involved in, IBA (14):
- acvr1 (activin A receptor type 1)
- acvr1b (activin A receptor type 1B)
- acvr1c (activin A receptor type 1C)
- acvr2a (activin A receptor type 2A)
- acvr2b (activin A receptor type 2B)
- acvrl1 (activin A receptor like type 1)
- amhr2 (anti-Mullerian hormone receptor type II)
- bmpr1a (bone morphogenetic protein receptor type 1A)
- bmpr1b (bone morphogenetic protein receptor type 1B)
- bmpr2 (bone morphogenetic protein receptor type II)
- sphk1 (sphingosine kinase 1)
- tgfbr1 (transforming growth factor beta receptor I)
- tgfbr2 (transforming growth factor beta receptor 2)
- tgfbr2l (transforming growth factor, beta receptor 2 like)

Further genes annotated to more specific terms (102):
- wfikkn2 (WAP, follistatin/kazal, immunoglobulin, kunitz and netrin domain containing 2)
- ventx1.2 (VENT homeobox 1, gene 2)
- tmem100 (transmembrane protein 100)
- garem1 (GRB2 associated regulator of MAPK1 subtype 1)
- kl (klotho)
- LOC549936 (fibroblast growth factor receptor substrate 2)
- nrp1 (neuropilin 1)
- kidins220 (kinase D-interacting substrate 220kDa)
- fgfr2 (fibroblast growth factor receptor 2)
- ltbp3 (latent transforming growth factor beta binding protein 3)
- fgf9 (fibroblast growth factor 9)
- fgf1 (fibroblast growth factor 1)
- ppip5k1 (diphosphoinositol pentakisphosphate kinase 1)
- pde8a (phosphodiesterase 8A)
- rspo2 (R-spondin 2)
- smad2 (SMAD family member 2)
- bmp5 (bone morphogenetic protein 5)
- zyx (zyxin)
- gdf5 (growth differentiation factor 5)
- ntrk2 (neurotrophic receptor tyrosine kinase 2)
- gdf7 (growth differentiation factor 7)
- fgf10 (fibroblast growth factor 10)
- bmp7.2 (bone morphogenetic protein 7, gene 2)
- syap1 (synapse associated protein 1)
- pax7 (paired box 7)
- rgma (repulsive guidance molecule BMP co-receptor a)
- lefty1 (left-right determination factor 1)
- fgfr3 (fibroblast growth factor receptor 3 (achondroplasia, thanatophoric dwarfism))
- fgf8 (fibroblast growth factor 8)
- vegfb (vascular endothelial growth factor B)
- bmp6 (bone morphogenetic protein 6)
- vegfd (vascular endothelial growth factor D)
- fgf4 (fibroblast growth factor 4 (heparin secretory transforming protein 1, Kaposi sarcoma oncogene))
- LOC100491539 (glucosaminyl (N-acetyl) transferase 2 (I blood group))
- fgf19 (fibroblast growth factor 19)
- fgf5 (fibroblast growth factor 5)
- wfikkn1 (WAP, follistatin/kazal, immunoglobulin, kunitz and netrin domain containing 1)
- ndnf (neuron-derived neurotrophic factor)
- LOC101730723 (forkhead activin signal transducer 3-like)
- dusp3 (dual specificity phosphatase 3)
- ntrk1 (neurotrophic receptor tyrosine kinase 1)
- nrp2 (neuropilin 2)
- akt1s1 (AKT1 substrate 1 (proline rich))
- hjv (hemojuvelin BMP co-receptor)
- LOC105947943
- bmp8 (bone morphogenetic protein 8 (osteogenic protein 2))
- flrt3 (fibronectin leucine rich transmembrane protein 3)
- tgfb1 (transforming growth factor beta 1)
- bdnf (brain-derived neurotrophic factor)
- smad3 (SMAD family member 3)
- foxf1 (forkhead box F1)
- fgf23 (fibroblast growth factor 23, gene 1)
- bmp4 (bone morphogenetic protein 4)
- gdf2 (growth differentiation factor 2)
- zfp36l2 (ZFP36 ring finger protein-like 2)
- ntf4 (neurotrophin 4)
- bmp7 (bone morphogenetic protein 7, gene 1)
- smad9 (SMAD family member 9)
- mstn.2 (myostatin, gene 2)
- bmp10 (bone morphogenetic protein 10)
- fgf2 (fibroblast growth factor 2)
- shcbp1 (SHC SH2-domain binding protein 1)
- foxh1 (forkhead box H1)
- gcnt2.2 (glucosaminyl (N-acetyl) transferase 2 (I blood group), gene 2)
- frs2 (fibroblast growth factor receptor substrate 2)
- gdf1 (growth differentiation factor 1)
- fgf16 (fibroblast growth factor 16)
- fgf6 (fibroblast growth factor 6)
- nlk.2 (nemo-like kinase, gene 2)
- bambi (BMP and activin membrane-bound inhibitor)
- LOC100485348 (boophilin-G2)
- ngf (nerve growth factor)
- bmp2 (bone morphogenetic protein 2)
- tgfbr3 (transforming growth factor beta receptor III)
- smad6 (SMAD family member 6)
- itgb5 (integrin subunit beta 5)
- usp15 (ubiquitin specific peptidase 15)
- smad10 (SMAD family member 10)
- map3k7 (mitogen-activated protein kinase kinase kinase 7)
- fgf23.2 (fibroblast growth factor 23, gene 2)
- gdf6 (growth differentiation factor 6)
- hap1 (huntingtin-associated protein 1)
- tgfb2 (transforming growth factor beta 2)
- frs3 (fibroblast growth factor receptor substrate 3)
- mstn (myostatin, gene 1)
- gdf11 (growth differentiation factor 11, gene 1)
- wwox (WW domain containing oxidoreductase)
- rgmb (repulsive guidance molecule BMP co-receptor b)
- churc1 (churchill domain containing 1)
- fgf20 (fibroblast growth factor 20)
- fgfr4 (fibroblast growth factor receptor 4)
- fgf3 (fibroblast growth factor 3)
- fgf22 (fibroblast growth factor 22)
- zfyve27 (zinc finger FYVE domain containing 27)
- smad4 (SMAD family member 4)
- ltbp1 (latent transforming growth factor beta binding protein 1)
- pax3 (paired box 3)
- vegfa (vascular endothelial growth factor A)
- smad1 (SMAD family member 1)
- fgfr1 (fibroblast growth factor receptor 1)
- ntrk3 (neurotrophic receptor tyrosine kinase 3)
- dstyk (dual serine/threonine and tyrosine protein kinase)

Identifier: GO:0071363
Parent terms: is a response to growth factor; is a cellular response to endogenous stimulus
Child terms with annotated genes: cellular response to vascular endothelial growth factor stimulus (5); neurotrophin signaling pathway (9); cellular response to fibroblast growth factor stimulus (32); cellular response to epidermal growth factor stimulus (5); cellular response to transforming growth factor beta stimulus (31); cellular response to BMP stimulus (33); cellular response to nerve growth factor stimulus (8)
